Organism: Danio rerio
Source: Alliance of Genome Resources disease annotations
Evidence codes: IEA electronic annotation

Associated genes (2):
- mylpfa (myosin light chain, phosphorylatable, fast skeletal muscle a): implicated via orthology, IEA based on MYL11 (Hsa)
- mylpfb (myosin light chain, phosphorylatable, fast skeletal muscle b): implicated via orthology, IEA based on MYL11 (Hsa)

Disease: distal arthrogryposis type 1C
A distal arthrogryposis type 1 characterized by congenital contractures, scoliosis, and short stature that has material basis in heterozygous or homozygous mutation in the MYLPF gene on chromosome 16p11.2.
Identifier: DOID:0112190
Synonyms: DA1C
Parent terms: is a autosomal genetic disease; is a distal arthrogryposis type 1
